# resistance to hydrogen peroxide (part 1 of 2)

Organism: Schizosaccharomyces pombe
Source: PomBase single-locus phenotype annotations

An increased chemical resistance phenotype observed in the vegetative growth phase of the life cycle in which cells grow in the presence of a higher concentration of hydrogen peroxide than normal.

Genes whose perturbation gives this phenotype (513):
- SPOM_SPNCRNA.335: SPNCRNA.335+ (wild_type, Overexpression, cell growth assay) PMID:34984977
- kgd2: kgd2delta (deletion, cell growth assay) PMID:37787768
- xdj1: xdj1delta (deletion, cell growth assay) PMID:37787768
- SPOM_SPAC6F6.13C: SPAC6F6.13cdelta (deletion, cell growth assay) PMID:34984977
- SPOM_SPBC725.03: SPBC725.03delta (deletion, cell growth assay) PMID:37787768
- cyp9: cyp9delta (deletion, cell growth assay) PMID:37787768
- SPOM_SPCC757.05C: dug2delta (deletion, cell growth assay) PMID:37787768
- prt2: prt2delta (deletion, cell growth assay) PMID:37787768
- bqt3: bqt3delta (deletion, cell growth assay) PMID:37787768
- rpl1702: rpl1702delta (deletion, cell growth assay) PMID:37787768
- mak1 (phosphorelay sensor kinase Mak1): mak1delta (deletion, cell growth assay) PMID:19672306
- mpd1: mpd1delta (deletion, cell growth assay) PMID:37787768
- red1: red1delta (deletion, cell growth assay) PMID:37787768
- lcf1: lcf1delta (deletion, cell viability assay) PMID:34984977
- SPOM_SPNCRNA.31: SPNCRNA.31+ (wild_type, Overexpression, cell growth assay) PMID:34984977
- pvg2 (Golgi 4,6-pyruvylated galactose (PvGal) residue biosynthesis protein Pvg2): pvg2delta (deletion, cell growth assay) PMID:37787768
- tps2: tps2delta (deletion, cell growth assay) PMID:37787768
- rps401: rps401delta (deletion, cell growth assay) PMID:37787768
- SPOM_SPCC1739.08C: SPCC1739.08cdelta (deletion, cell growth assay) PMID:37787768
- spc34: spc34delta (deletion, cell growth assay) PMID:19672306
- ess1: ess1delta (deletion, cell growth assay) PMID:34984977
- SPOM_SPACUNK4.09: SPACUNK4.09delta (deletion, cell growth assay) PMID:37787768
- ddb1: ddb1delta (deletion, cell growth assay) PMID:37787768; ddb1delta (deletion, cell growth assay) PMID:12181326
- wwm2: wwm2delta (deletion, cell growth assay) PMID:37787768
- SPOM_SPAC22A12.17C: SPAC22A12.17cdelta (deletion, cell growth assay) PMID:37787768
- cap1: cap1delta (deletion, cell growth assay) PMID:37787768
- sec74: sec74delta (deletion, cell growth assay) PMID:37787768
- SPOM_SPBC31F10.17C: SPBC31F10.17cdelta (deletion, cell growth assay) PMID:37787768
- hob1: hob1delta (deletion, cell growth assay) PMID:37787768
- SPOM_SPCC16A11.03C: SPCC16A11.03cdelta (deletion, cell growth assay) PMID:37787768
- tif51: tif51delta (deletion, cell growth assay) PMID:37787768
- mug168 (protein mug168): mug168delta (deletion, cell growth assay) PMID:37787768
- amk2: amk2delta (deletion, cell growth assay) PMID:37787768
- SPOM_SPNCRNA.189: SPNCRNA.189delta (deletion, cell growth assay) PMID:34984977
- gas5: gas5delta (deletion, cell growth assay) PMID:37787768
- SPOM_SPNCRNA.989: SPNCRNA.989delta (deletion, cell growth assay) PMID:34984977; SPNCRNA.989delta (deletion, cell viability assay) PMID:34984977
- elp1 (elongator subunit Iki3): elp1delta (deletion, cell viability assay) PMID:34984977
- SPOM_SPAC212.01C: SPAC212.01cdelta (deletion, cell growth assay) PMID:37787768
- SPOM_SPBC1348.07: SPBC1348.07delta (deletion, cell growth assay) PMID:37787768
- atp2: atp2delta (deletion, cell growth assay) PMID:37787768
- mfm2: mfm2delta (deletion, cell growth assay) PMID:19672306; mfm2delta (deletion, cell growth assay) PMID:37787768
- naa38: naa38delta (deletion, cell growth assay) PMID:37787768
- rpl1101: rpl1101delta (deletion, cell growth assay) PMID:37787768
- erv41: erv41delta (deletion, cell growth assay) PMID:37787768
- pet802 (S-adenosylmethionine transporter): pet802delta (deletion, cell growth assay) PMID:37787768
- oms1: oms1delta (deletion, cell growth assay) PMID:37787768
- moe1: moe1delta (deletion, cell viability assay) PMID:34984977
- tor1: tor1-T1972A (amino_acid_mutation, Not assayed or wild type, cell growth assay) PMID:24247430; tor1delta (deletion, cell viability assay) PMID:34984977; tor1-I1816T (amino_acid_mutation, Not assayed or wild type, cell growth assay) PMID:24247430; 1 more
- trr1: caf4-83 (unknown, Not assayed or wild type, cell growth assay) PMID:14758541
- SPOM_SPBC17A3.06: SPBC17A3.06delta (deletion, cell growth assay) PMID:37787768
- SPOM_SPCC126.11C: SPCC126.11cdelta (deletion, cell growth assay) PMID:37787768
- dsc1: dsc1delta (deletion, cell growth assay) PMID:37787768
- gdh2: gdh2delta (deletion, cell growth assay) PMID:37787768
- osm1: osm1delta (deletion, cell growth assay) PMID:37787768
- med1: med1delta (deletion, cell growth assay) PMID:37787768
- SPOM_SPBC12D12.05C: SPBC12D12.05cdelta (deletion, cell growth assay) PMID:37787768
- nab2: nab2delta (deletion, cell growth assay) PMID:37787768
- SPOM_SPNCRNA.1039: SPNCRNA.1039+ (wild_type, Overexpression, cell growth assay) PMID:34984977
- swi2 (DNA recombination mediator Swi2): swi2delta (deletion, cell growth assay) PMID:37787768
- cyp4: cyp4delta (deletion, cell growth assay) PMID:37787768
- SPOM_SPBC30D10.05C: nre1delta (deletion, cell growth assay) PMID:37787768
- rum1: rum1delta (deletion, cell growth assay) PMID:37787768
- SPOM_SPAC1296.01C: SPAC1296.01cdelta (deletion, cell growth assay) PMID:37787768
- gas2: gas2delta (deletion, cell growth assay) PMID:37787768
- SPOM_SPAC22H10.08: SPAC22H10.08delta (deletion, cell growth assay) PMID:37787768
- ggt2: ggt2+ (wild_type, Overexpression, cell growth assay) PMID:15920625
- fxn1: fxn1+ (wild_type, Overexpression, cell growth assay) PMID:24997422
- chs2: chs2delta (deletion, cell growth assay) PMID:37787768
- SPOM_SPAC30D11.14C: SPAC30D11.14cdelta (deletion, cell growth assay) PMID:37787768
- mam1: mam1delta (deletion, cell growth assay) PMID:37787768
- cfh4: cfh4delta (deletion, cell growth assay) PMID:37787768
- dad1: dad1delta (deletion, cell growth assay) PMID:37787768
- hut1: hut1delta (deletion, cell growth assay) PMID:37787768
- rdh54: rdh54delta (deletion, cell growth assay) PMID:37787768
- yip11: yip11delta (deletion, cell growth assay) PMID:37787768
- rmn1: rmn1delta (deletion, cell growth assay) PMID:37787768
- SPOM_SPBC17A3.05C: SPBC17A3.05cdelta (deletion, cell growth assay) PMID:37787768
- dsc3: dsc3delta (deletion, cell growth assay) PMID:37787768
- mkh1: mkh1delta (deletion, cell growth assay) PMID:19672306
- SPOM_SPAC4A8.06C: SPAC4A8.06cdelta (deletion, cell growth assay) PMID:19672306
- sol1: sol1delta (deletion, cell growth assay) PMID:37787768
- mug176: mug176delta (deletion, cell growth assay) PMID:37787768
- aah3: aah3delta (deletion, cell growth assay) PMID:37787768
- etr1: etr1delta (deletion, cell growth assay) PMID:19672306; etr1delta (deletion, cell growth assay) PMID:37787768
- sec28: sec28delta (deletion, cell growth assay) PMID:19672306; sec28delta (deletion, cell growth assay) PMID:37787768
- rud3: rud3delta (deletion, cell growth assay) PMID:37787768
- mug165: mug165delta (deletion, cell growth assay) PMID:37787768
- pho7: pho7delta (deletion, cell growth assay) PMID:36779416; pho7delta (deletion, microscopy) PMID:29319508
- SPOM_SPAC227.17C: rea1delta (deletion, cell viability assay) PMID:34984977
- SPNCRNA.4472: SPNCRNA.4472delta (deletion, cell growth assay) PMID:34984977
- cnb1: cnb1delta (deletion, cell growth assay) PMID:19672306
- saf1: saf1delta (deletion, cell growth assay) PMID:37787768
- ubi5: ubi5delta (deletion, cell growth assay) PMID:37787768
- mas5 (DNAJ domain-containing protein Mas5): mas5delta (deletion, cell growth assay) PMID:33225241; mas5delta (deletion, Substance quantification) PMID:33225241
- iec5: iec5delta (deletion, cell growth assay) PMID:37787768
- SPOM_SPBC1703.13C: mir1delta (deletion, cell growth assay) PMID:37787768
- srs2: srs2delta (deletion, cell growth assay) PMID:37787768
- ppr6: ppr6delta (deletion, cell growth assay) PMID:29878109
- pho1: pho1delta (deletion, cell growth assay) PMID:37787768
- rps1602: rps1602delta (deletion, cell growth assay) PMID:37787768
- tif308: tif308delta (deletion, cell viability assay) PMID:34984977
- sla1: sla1delta (deletion, cell growth assay) PMID:37787768
- eng1: eng1delta (deletion, cell growth assay) PMID:37787768
- isu1: isu1delta (deletion, cell growth assay) PMID:37787768
- btb2: btb2delta (deletion, cell growth assay) PMID:37787768
- rad50: rad50delta (deletion, cell growth assay) PMID:37787768
- hsp3104: hsp3104delta (deletion, cell growth assay) PMID:37787768
- rec11: rec11delta (deletion, cell growth assay) PMID:37787768
- ubi4: ubi4delta (deletion, cell growth assay) PMID:37787768
- pfl4: pfl4delta (deletion, cell growth assay) PMID:37787768
- SPOM_SPAC1786.04: SPAC1786.04delta (deletion, cell growth assay) PMID:37787768
- htr12: htr12delta (deletion, cell growth assay) PMID:37787768
- ric1: ric1delta (deletion, cell growth assay) PMID:37787768
- prl37: prl37+ (wild_type, Overexpression, cell growth assay) PMID:34984977
- bem46 (palmitoyl-(protein) hydrolase): bem46delta (deletion, cell growth assay) PMID:34984977
- arp8: arp8delta (deletion, cell growth assay) PMID:19672306
- set5: set5delta (deletion, cell growth assay) PMID:37787768
- SPOM_SPBC409.08: SPBC409.08delta (deletion, cell growth assay) PMID:37787768
- smp1: smp1delta (deletion, cell growth assay) PMID:37787768
- dop1: dop1delta (deletion, cell growth assay) PMID:37787768
- lem2: lem2delta (deletion, cell growth assay) PMID:37787768
- pgc1: pgc1delta (deletion, cell growth assay) PMID:37787768
- apm3: apm3delta (deletion, cell growth assay) PMID:37787768
- SPNCRNA.4302: SPNCRNA.4302delta (deletion, cell growth assay) PMID:34984977
- SPOM_SPAC30C2.08: SPAC30C2.08delta (deletion, cell growth assay) PMID:37787768
- hrd1: hrd1delta (deletion, cell growth assay) PMID:37787768
- SPOM_SPAC17C9.11C: SPAC17C9.11cdelta (deletion, cell growth assay) PMID:37787768
- spt2: spt2delta (deletion, cell growth assay) PMID:37787768
- adh1: adh1delta (deletion, cell viability assay) PMID:34984977
- rps23: rps23delta (deletion, cell growth assay) PMID:37787768
- uge1: uge1delta (deletion, cell growth assay) PMID:37787768
- atp7: atp7delta (deletion, cell growth assay) PMID:37787768
- sur2: sur2delta (deletion, cell growth assay) PMID:37787768
- ptc2: ptc2delta (deletion, cell growth assay) PMID:37787768
- dad2 (DASH complex subunit Dad2): dad2delta (deletion, cell viability assay) PMID:34984977; dad2delta (deletion, cell growth assay) PMID:19672306
- mrpl1 (mitochondrial 54S ribosomal protein uL1m): mrpl1delta (deletion, cell viability assay) PMID:34984977
- SPOM_SPCC126.12: SPCC126.12delta (deletion, cell growth assay) PMID:37787768
- cyp3: cyp3delta (deletion, cell growth assay) PMID:37787768
- SPOM_SPNCRNA.177: SPNCRNA.177+ (wild_type, Overexpression, cell growth assay) PMID:34984977
- dsc4: dsc4delta (deletion, cell growth assay) PMID:37787768
- frp1: frp1delta (deletion, cell growth assay) PMID:37787768
- SPOM_SPCC320.06: SPCC320.06delta (deletion, cell growth assay) PMID:37787768
- cao2: cao2delta (deletion, cell growth assay) PMID:37787768
- aha1: aha1delta (deletion, cell growth assay) PMID:37787768
- SPOM_SPAC8E11.06: SPAC8E11.06delta (deletion, cell growth assay) PMID:37787768
- pca1: pca1+ (wild_type, Overexpression, cell growth assay) PMID:17898859
- gyp3: gyp3delta (deletion, cell growth assay) PMID:37787768
- rnc1: rnc1delta (deletion, cell growth assay) PMID:19672306; rnc1delta (deletion, cell growth assay) PMID:37787768
- pcr1: pcr1delta (deletion, cell growth assay) PMID:19672306; pcr1delta (deletion, cell growth assay) PMID:37787768
- rps2402: rps2402delta (deletion, cell viability assay) PMID:34984977
- tps3: tps3delta (deletion, cell growth assay) PMID:34984977
- csn1: csn1delta (deletion, cell growth assay) PMID:19672306
- meu31: meu31delta (deletion, cell growth assay) PMID:37787768
- wtf10: wtf10delta (deletion, cell growth assay) PMID:37787768
- SPOM_SPAC644.13C: yip4delta (deletion, cell growth assay) PMID:37787768
- car1: car1delta (deletion, cell growth assay) PMID:37787768
- dma1 (mitotic spindle checkpoint ubiquitin ligase Dma1): dma1delta (deletion, cell growth assay) PMID:37787768
- pcf3: pcf3delta (deletion, cell growth assay) PMID:37787768
- pmk1 (MAP kinase Pmk1): pmk1delta (deletion, cell growth assay) PMID:19672306
- SPOM_SPNCRNA.1651: SPNCRNA.1651((-9)-95) (partial_nucleotide_deletion, Overexpression, cell growth assay) PMID:34984977
- snf5: snf5delta (deletion, microscopy) PMID:29319508
- git3 (G-protein-coupled receptor Git3): git3delta (deletion, cell viability assay) PMID:34984977; git3delta (deletion, cell growth assay) PMID:19266076
- rec14: rec14delta (deletion, cell growth assay) PMID:37787768
- eti1: eti1delta (deletion, cell growth assay) PMID:37787768
- SPOM_SPCC825.01: SPCC825.01delta (deletion, cell growth assay) PMID:37787768
- svf1: svf1delta (deletion, cell growth assay) PMID:37787768
- ctf1: ctf1delta (deletion, cell growth assay) PMID:37787768
- ste20: ste20delta (deletion, cell growth assay) PMID:28281664
- SPOM_SPBPB7E8.02: SPBPB7E8.02delta (deletion, cell growth assay) PMID:37787768
- rps1701: rps1701delta (deletion, cell growth assay) PMID:37787768
- SPOM_SPAP8A3.07C: aro3delta (deletion, cell growth assay) PMID:37787768
- cbs2: cbs2delta (deletion, cell growth assay) PMID:37787768
- adg2: adg2delta (deletion, cell growth assay) PMID:37787768
- ggt1: ggt1+ (wild_type, Overexpression, cell growth assay) PMID:15052323
- gpp74 (VPS74p family protein): gpp74delta (deletion, cell growth assay) PMID:37787768
- nro1: nro1delta (deletion, cell growth assay) PMID:37787768
- siw14: siw14delta (deletion, cell growth assay) PMID:37787768
- dbl5: dbl5delta (deletion, cell growth assay) PMID:37787768
- lys1 (aminoadipate-semialdehyde dehydrogenase): lys1delta (deletion, cell growth assay) PMID:37787768
- cdb4 (peptidase family curved DNA-binding protein Cdb4): cdb4delta (deletion, cell growth assay) PMID:37787768
- sre2: sre2delta (deletion, cell growth assay) PMID:19672306; sre2delta (deletion, cell growth assay) PMID:37787768
- twf1: twf1delta (deletion, cell growth assay) PMID:37787768
- mpr1: mpr1delta (deletion, cell growth assay) PMID:37787768
- SPOM_SPBC17A3.08: SPBC17A3.08delta (deletion, cell growth assay) PMID:37787768
- gcn20: gcn20delta (deletion, cell growth assay) PMID:37787768
- ypa2: ypa2delta (deletion, cell growth assay) PMID:19672306
- SPOM_SPAC9.08C: SPAC9.08cdelta (deletion, cell growth assay) PMID:37787768
- SPOM_SPAC18G6.13: eas1delta (deletion, cell growth assay) PMID:37787768
- SPOM_SPBC1A4.04: SPBC1A4.04delta (deletion, cell growth assay) PMID:37787768
- gsk3: gsk3delta (deletion, cell growth assay) PMID:28281664
- rad57: rad57delta (deletion, cell growth assay) PMID:37787768
- ypa1: ypa1delta (deletion, microscopy) PMID:29319508
- SPNCRNA.4320: SPNCRNA.4320delta (deletion, cell growth assay) PMID:34984977
- SPOM_SPBC16A3.14: SPBC16A3.14delta (deletion, cell growth assay) PMID:37787768
- psl1: psl1delta (deletion, cell growth assay) PMID:37787768
- ubp15: ubp15delta (deletion, cell growth assay) PMID:37787768
- elf1: elf1delta (deletion, cell growth assay) PMID:37787768
- srk1: srk1delta (deletion, cell growth assay) PMID:37787768
- ecl3: ecl3+ (wild_type, Overexpression, cell growth assay) PMID:22212525; ecl3+ (wild_type, Overexpression, cell growth assay) PMID:19352039
- ski3: ski3delta (deletion, cell growth assay) PMID:37787768
- ccs1: ccs1delta (deletion, cell growth assay) PMID:37787768
- aga1 (glutamate N-acetyltransferase): aga1delta (deletion, cell growth assay) PMID:37787768
- SPOM_SPAC694.04C: myg1delta (deletion, cell growth assay) PMID:34984977
- cpc2: cpc2delta (deletion, cell growth assay) PMID:37787768
- zrg17 (Zn(2+) transporter Zrg17): zrg17delta (deletion, cell growth assay) PMID:37787768
- pek1: pek1delta (deletion, cell growth assay) PMID:19672306
- ppr10: ppr10delta (deletion, cell growth assay) PMID:29878109
- mug106: mug106delta (deletion, cell growth assay) PMID:37787768
- SPOM_SPBC1198.03C: SPBC1198.03cdelta (deletion, cell growth assay) PMID:37787768
- cir2: cir2delta (deletion, cell growth assay) PMID:19672306
- pas1 (cyclin Pas1): pas1delta (deletion, microscopy) PMID:29319508
- tim18: sdh4delta (deletion, cell growth assay) PMID:37787768
- SPOM_SPCC737.04: SPCC737.04delta (deletion, cell growth assay) PMID:37787768
- ash2: ash2delta (deletion, cell growth assay) PMID:37787768
- sib1: sib1delta (deletion, cell growth assay) PMID:19672306
- ker1: ker1delta (deletion, cell growth assay) PMID:37787768
- atg43: atg43delta (deletion, cell growth assay) PMID:37787768
- esc1: esc1delta (deletion, cell growth assay) PMID:37787768
- swd22: swd22delta (deletion, cell growth assay) PMID:37787768
- pcc1: pcc1delta (deletion, cell growth assay) PMID:37787768
- rrp8: rrp8delta (deletion, cell growth assay) PMID:37787768
- clr2: clr2delta (deletion, cell growth assay) PMID:37787768
- pdi3: pdi3delta (deletion, cell growth assay) PMID:37787768; pdi3+ (wild_type, Overexpression, cell growth assay) PMID:20204527
- atp17: atp17delta (deletion, cell growth assay) PMID:37787768
- trm140: trm140delta (deletion, cell growth assay) PMID:37787768
- rps1502: rps1502delta (deletion, cell viability assay) PMID:34984977; rps1502delta (deletion, cell growth assay) PMID:37787768
- bag101: bag101delta (deletion, cell growth assay) PMID:37787768
- isp4: isp4delta (deletion, cell growth assay) PMID:37787768
- shk2: shk2delta (deletion, cell growth assay) PMID:19672306
- rpl4301: rpl4301delta (deletion, cell growth assay) PMID:37787768
- SPOM_SPBPB10D8.05C: ssu2delta (deletion, cell growth assay) PMID:37787768
- SPOM_SPBC21C3.12C (thioredoxin domain-containing protein): SPBC21C3.12cdelta (deletion, cell growth assay) PMID:37787768
- cti1: cti1delta (deletion, cell growth assay) PMID:37787768
- dsd1: dsd1delta (deletion, cell growth assay) PMID:37787768
- sdj1: sdj1+ (wild_type, Overexpression, cell growth assay) PMID:26624998
- fma1: fma1delta (deletion, cell growth assay) PMID:37787768
- cut8: cut8delta (deletion, cell growth assay) PMID:19672306
- SPOM_SPBC14C8.15: SPBC14C8.15delta (deletion, cell growth assay) PMID:37787768
- txl1: txl1+ (wild_type, Overexpression, cell growth assay) PMID:17668038
- ilv5: ilv5delta (deletion, cell growth assay) PMID:37787768
- snx3: snx3delta (deletion, cell growth assay) PMID:37787768
- mca1: mca1delta (deletion, cell growth assay) PMID:37787768
- pvg3: pvg3delta (deletion, cell growth assay) PMID:37787768
- ubp9: ubp9delta (deletion, cell growth assay) PMID:37787768
- aah1: aah1delta (deletion, cell growth assay) PMID:37787768
- SPOM_SPCC338.18: SPCC338.18delta (deletion, cell growth assay) PMID:37787768
- str1: str1delta (deletion, cell growth assay) PMID:37787768
- SPOM_SPBC1683.02: dea3delta (deletion, cell growth assay) PMID:37787768
- ucp12: ucp12delta (deletion, cell growth assay) PMID:37787768
- bcp1: bcp1+ (wild_type, Overexpression, cell growth assay) PMID:19229492
- SPOM_SPAP27G11.12: hid3delta (deletion, cell growth assay) PMID:37787768
- gms2: gms2delta (deletion, cell growth assay) PMID:37787768
- SPOM_SPNCRNA.242: SPNCRNA.242+ (wild_type, Overexpression, cell growth assay) PMID:34984977
- ptp4 (phosphatidate cytidylyltransferase Ptp4): ptp4delta (deletion, cell growth assay) PMID:37787768
- wis1: wis1-DD (amino_acid_mutation, Not assayed or wild type, cell growth assay) PMID:19672306; wis1delta (deletion, cell viability assay) PMID:34984977
- cyt1: cyt1delta (deletion, cell growth assay) PMID:37787768
- pck1: pck1delta (deletion, cell growth assay) PMID:19672306

Identifier: FYPO:0001103
Synonyms: resistance to H2O2; resistance to hydrogen peroxide during vegetative growth; resistant to hydrogen peroxide
Parent terms: is a increased resistance to chemical during vegetative growth
